GO term: regulation of establishment of T cell polarity
Species: Rattus norvegicus
Database: Gene Ontology annotations
Description: Any process that modulates the frequency, rate or extent of establishment of T cell polarity.
Identifier: GO:1903903
Synonyms: regulation of establishment of T lymphocyte polarity; regulation of establishment of T-cell polarity; regulation of establishment of T-lymphocyte polarity; regulation of T cell polarization; regulation of T lymphocyte polarization; regulation of T-cell polarization
Parent terms: is a regulation of establishment of cell polarity
Regulates: regulates establishment of T cell polarity
Child terms with annotated genes: negative regulation of establishment of T cell polarity (1); positive regulation of establishment of T cell polarity (4)
Aspect: biological process
Evidence codes: ISO sequence orthology

Genes annotated directly (1):
- Gsn (gelsolin): involved in, ISO

Further genes annotated to more specific terms (5):
Abl1, Abl2, Dock8, Flot2, Ripor2
